Organism: Rattus norvegicus
Source: miEAA, GO Annotations indirect mature

microRNAs (4):
- rno-miR-15b-5p
- rno-miR-16-5p
- rno-miR-195-5p
- rno-miR-214-3p

microRNA set: acetylcholine transport (GO:0015870)
